Organism: Bos taurus
Source: Gene Ontology annotations
Aspect: biological process
Evidence codes: IEA electronic annotation

Genes annotated directly (1):
- SLC17A5 (solute carrier family 17 member 5): involved in, IEA

GO term: D-glucuronate transmembrane transport
The process in which D-glucuronate, the D-enantiomer of glucuronate, is transported across a lipid bilayer, from one side of a membrane to the other.
Identifier: GO:0042874
Parent terms: is a glucuronate transmembrane transport
